Phenotype: increased thymus weight
Species: Mus musculus
Database: Mouse Genome Informatics, Mammalian Phenotype annotations of single-gene genotypes
Description: greater than average weight of the primary lymphoid organ that is required for maturation of T cells
Identifier: MP:0004955
Parent terms: is a enlarged thymus; is a abnormal thymus weight

Genes whose perturbation gives this phenotype (22):
- Thap4 (THAP domain containing 4): Thap4<em1Nvl>/Thap4<em1Nvl> PMID:38658415
- Ppargc1a (peroxisome proliferative activated receptor, gamma, coactivator 1 alpha): Ppargc1a<tm1Aztc>/Ppargc1a<+>
- Mc2r (melanocortin 2 receptor): Mc2r<tm1Dchi>/Mc2r<tm1Dchi> PMID:17989225
- Gprc6a (G protein-coupled receptor, family C, group 6, member A): Gprc6a<tm1.1(KOMP)Vlcg>/Gprc6a<tm1.1(KOMP)Vlcg>
- Kiss1r (KISS1 receptor): Kiss1r<tm1Gstn>/Kiss1r<tm1Gstn> PMID:14652023; Kiss1r<tm1.1Lex>/Kiss1r<tm1.1Lex> PMID:22067321; Kiss1r<tm1.1(KOMP)Vlcg>/Kiss1r<tm1.1(KOMP)Vlcg>
- Slc22a6 (solute carrier family 22 (organic anion transporter), member 6): Slc22a6<tm1Dgen>/Slc22a6<tm1Dgen>
- Bok (BCL2-related ovarian killer): Bok<tm1.1Ast>/Bok<tm1.1Ast> PMID:22281706
- Trp53 (transformation related protein 53): Trp53<tm1Sia>/Trp53<tm1Sia> PMID:25671302
- anx (anorexia): anx/anx PMID:6595305
- Fas (Fas cell surface death receptor): Fas<lpr>/Fas<lpr>
- Cdkn1b (cyclin dependent kinase inhibitor 1B): Cdkn1b<tm1Ako>/Cdkn1b<tm1Ako> PMID:8646780
- Gadd45a (growth arrest and DNA-damage-inducible 45 alpha): Gadd45a<tm1Ajf>/Gadd45a<tm1Ajf> PMID:10508513
- Brca2 (breast cancer 2, early onset): Brca2<tm1Cam>/Brca2<tm1Cam> PMID:9537225
- Ttc9 (tetratricopeptide repeat domain 9): Ttc9<tm1Vcl>/Ttc9<tm1Vcl> PMID:25798063
- Il10 (interleukin 10): Il10<tm1Cgn>/Il10<tm1Cgn> PMID:16476050
- Ryr2 (ryanodine receptor 2, cardiac): Ryr2<tm1.1Hnis>/Ryr2<tm1.1Hnis> PMID:25087098
- Vdr (vitamin D (1,25-dihydroxyvitamin D3) receptor): Vdr<tm1Mbd>/Vdr<tm1Mbd> PMID:16476050
- E2f1 (E2F transcription factor 1): E2f1<tm1Meg>/E2f1<tm1Meg> PMID:8653790
- Usp17lc (ubiquitin specific peptidase 17-like C): Usp17lc<tm1Khb>/Usp17lc<+> PMID:22984479
- Selenbp1 (selenium binding protein 1): Selenbp1<tm1Hyama>/Selenbp1<tm1Hyama> PMID:23500078
- Cdkn2a (cyclin dependent kinase inhibitor 2A): Cdkn2a<tm2.1Rdp>/Cdkn2a<tm2.1Rdp> PMID:11544531
- Ets1 (Ets proto-oncogene 1, transcription factor): Ets1<tm1.1Dds>/Ets1<tm1.1Dds> PMID:17339335; Ets1<tm1.1Dds>/Ets1<+> PMID:17339335
